Organism: Mus musculus (genes given as human orthologs)
Source: Harmonizome dataset MPO Gene-Phenotype Associations
Set type: phenotype
Association: gene-phenotype associations from phenotyping studies of knockout mice
Measurement: association by various assays depending on phenotype

Genes (567):
UNC93B1, FARSA, KITLG, NFKB2, MCL1, PAX5, DUSP10, S1PR1, CD1D, ITPKB, ARHGDIA, TNFRSF21, IL17C, ING1, SETD5, STAT3, PEDS1, EWSR1, RAD50, ZAP70, IL15RA, LAT2, XCL1, ESR1, RHBDF2,
SCMH1, CACNB4, BRAF, FADS1, FAS, ID2, NFATC1, KMT5B, S1PR2, SIRT6, B2M, STAT1, PAG1, CHD7, MPZL2, CCL25, CD48, PPP5C, ZC3H12A, HNRNPLL, ITGAM, ATF2, TCF12, WNT1, ST8SIA1,
E2F4, NFATC2, AIRE, CCR2, GATA3, KAT6A, PARVB, RRAS, CYP27B1, SETDB1, SGMS1, CD47, ITGAE, RAG2, TSC22D3, PEX3, AP1G1, PSMB11, RGS3, TDP2, CXCR4, B3GNT6, SYTL1, ID3, CSF1,
TESPA1, RUNX1, IKBKG, TNFRSF8, IL6ST, CCR6, FOXP2, CXCR2, TACC3, HCST, ITFG2, BCL2, NFKB1, PPP3CB, MAP3K14, NOTCH3, NBN, LTA, PGM3, RNF8, BATF3, PCGF2, NR3C1, CYLD, TRAF3,
DNTT, BCL10, SATB1, IL17F, RASA3, HTRA2, DCK, DUSP4, E2F2, HLA-DOA, MSI2, TNFSF13, P2RX5, TICAM1, DCLRE1C, SHARPIN, FOS, TCF3, NFKBIB, TIMMDC1, WDTC1, BHLHE40, ADGRB1, IFNG, ZP1,
CCR5, DMTF1, IL6, LECT2, JAK3, ZNF175, SYK, CD83, PLA2G6, MR1, ANPEP, RC3H1, WTAP, SETMAR, PTPRC, GFI1, IRF1, TRIB2, VDR, CD74, NLRC5, ARID4A, NFKBIA, DNMT3B, TRAF2,
DOCK2, PCSK1, CYCS, LRMDA, GRAP2, TRBV14, IKZF1, ACE, LAMA2, CACYBP, MYB, IL2RB, CD3D, PRF1, MARCHF1, TBK1, ZC3H12D, ITGA4, SETD1A, MEFV, SPI1, PTPN13, USP42, SCARF1, CUX1,
CD7, IL15, LAG3, SIRPA, NDFIP1, TWSG1, DGKA, RNF168, MAML1, NOD2, BAX, SGO1, GRAP, STAT6, IL25, CBL, CHI3L1, MAVS, VCAM1, BCLAF1, HIVEP3, TPP2, RBBP7, NLRP3, TNFRSF25,
SEMA5B, IL2RG, DOCK8, NUP98, SEMA4D, IL17RA, CORO1A, TOM1L2, RNASE10, REG3G, FFAR2, GNAI2, ADCYAP1, CREBBP, CD86, WIPF1, MIR181D, MCM4, ASXL1, CBFB, LTBR, CCL5, HLA-G, GON4L, ARL4D,
KLF13, VTCN1, ITGB7, RASSF2, RFX5, KLHDC2, CRLF2, MAN2A1, RASGRP1, TLR2, HAVCR1, BIRC3, MAP4K5, SMC3, DEF6, CD247, RUVBL2, JAK1, ITGB2, SELL, FOXP3, TET2, CD274, PRMT3, FASLG,
LGALS9B, FCMR, RAG1, CTLA4, GADD45A, PIGR, CD5, DLL1, KIAA1549L, PDCD1LG2, SIAE, CDK5RAP2, BCL6B, FLT3LG, RIGI, FLT3, ARHGEF6, PPM1D, GPR83, IL4R, COMMD3-BMI1, UNC13D, SHCBP1, IL21, STK4,
HR, RIPK1, INPP5D, FOXN1, PRKDC, CD79A, PIK3CG, CXCL16, CD70, AFF1, JAG2, THEMIS, COL10A1, TMEM127, ZBTB1, APEX2, CD69, CRIP3, CCR1, CDS2, HLA-DQB1, CCL13, IER3, MRC1, CTSD,
RELB, FBXO7, MMP19, CHST3, KLRK1, KMT2E, LYST, CRTAM, CDKN1A, CCNB2, IL1R1, CD3E, TGFB1, TMEM98, POU2AF1, GCLC, PSMB10, IL17RB, RASSF5, ST14, BBC3, MGAT2, CADM1, THBS1, CCR9,
IL36R, ZNF335, SGPL1, TXNIP, BCL11A, NRAS, CHD2, CCL19, ADRM1, DCBLD2, ITGA6, PITX3, GALR2, KIFAP3, APOE, HIVEP2, TNFSF15, NFATC2IP, PLA2G10, HLA-A, CDKN2C, IGHM, IL20RB, CDKN1B, IRF8,
CPAP, TNFAIP3, XPNPEP1, CLEC10A, TAP2, ZBTB16, CXCL10, CD5L, BMF, SERPINI2, MIR155, KCNJ12, TNFSF12, GIMAP1-GIMAP5, HELLS, NCR1, KDELR1, HAX1, BACH2, PDCD1, BLNK, ELF4, BATF, IL2RA, STAT5B,
ENTPD7, HLA-DQA1, GPER1, ACSL3, IRF2, PNP, ARID5A, CD84, TCF4, ZEB1, IL21R, IL9R, VAV1, KIT, SIT1, PI16, FYB1, CD8A, TNF, LYN, PTTG1, IL13, CD3G, BTK, LRFN2,
TNIP1, CTSE, DIAPH1, SPTA1, CYBC1, PLA2G2D, SASH3, CARMIL2, IFITM1, BCL2L11, CCR10, PRSS50, MPG, TIPE2, TCIRG1, CASP3, DGKZ, ARHGDIB, WNT4, MAPK14, H2AX, EIF2B5, HRH1, CDK6, ACKR4,
ARID5B, ITK, ITGAD, PKNOX1, SMS, KRAS, BCL11B, NFIL3, IL5RA, PPIA, GABPA, PAX1, NPY1R, LBR, ADA, BMAL1, POLB, CHST1, RRAS2, MYC, ABL1, TNFSF13B, CARD11, SIGLEC1, PSME3,
SP3, NKX2-3, TAPBP, RPL22, EP300, CD27, MDM2, BCL2L1, LCP2, PARL, XRCC6, EOMES, HP1BP3, IFNGR1, IL17A, NCKAP1L, IDO1, NCOA3, ITGAL, WDR37, PIK3C2A, IL7, CD40LG, CCR7, LAT,
ETS1, BCL6, LEPR, NFE2L2, CD4, MERTK, PSMB9, PTPN2, RELA, ELK4, NCAPH2, SIRT2, IL13RA1, HLA-DMA, SIRT1, NOS2, TCF7, PATZ1, TNFSF14, ATM, CCND3, AKAP9, PRKCH, MYSM1, CIITA,
RORC, TOX, RUNX2, SH2D1A, NR1D2, CTSV, CD28, ACP2, PBX1, FYN, TAP1, CD19, E2F1, SOCS1, UBE2B, SPNS2, NLK, IL7R, LEP, SACK1G, SAP130, PRKCQ, APC, SOX13, GIMAP6,
LIG4, MMP9, KAZN, IL10, ABCB1, TP53BP1, NHEJ1, ZBTB7B, RHOH, EPM2A, SPPL2A, HMGN5, GPR15, PTCRA, SLC39A3, ABCG1, IL23A, XRCC5, ICOS, STK17B, TBX21, CLEC4G, CD8B, FLI1, NOTCH1,
PRDX1, IL2, EBI3, B9D1, CDKN2A, LCK, GALNT1, TBATA, MAPK3, WAS, ATP11C, NEDD4, NDST3, MTOR, LAIR1, PTPN22, CCR4

Set: abnormal t cell number
deviation from the normal count of T cells (Mammalian Phenotype Ontology, MP_0006387)
Link: http://www.informatics.jax.org/searches/Phat.cgi?id=MP:0006387
